Organism: Homo sapiens
Source: Human Protein Atlas

Genes (4):
- CSN1S1 (casein alpha s1)
- CSN2 (casein beta)
- CSN3 (casein kappa)
- LALBA (lactalbumin alpha)

Gene class: Milk protein
